GO term: regulation of endoplasmic reticulum unfolded protein response
Species: Caenorhabditis elegans
Database: Gene Ontology annotations
Description: Any process that modulates the frequency, rate or extent of endoplasmic reticulum unfolded protein response.
Identifier: GO:1900101
Synonyms: regulation of ER unfolded protein response; regulation of erUPR
Parent terms: is a regulation of intracellular signal transduction; is a regulation of response to endoplasmic reticulum stress
Regulates: regulates endoplasmic reticulum unfolded protein response
Child terms with annotated genes: negative regulation of endoplasmic reticulum unfolded protein response (3); regulation of IRE1-mediated unfolded protein response (4); regulation of PERK-mediated unfolded protein response (1)
Aspect: biological process
Evidence codes: IMP mutant phenotype

Genes annotated directly (2):
- octr-1 (G-protein coupled receptors family 1 profile domain-containing protein): involved in, IMP PMID:22791024
- pept-1 (Peptide transporter family 1): involved in, IMP PMID:24999909

Further genes annotated to more specific terms (5):
- fic-1 (Protein adenylyltransferase fic-1)
- gale-1 (UDP-glucose 4-epimerase)
- let-607 (CREB-H transcription factor homolog let-607)
- nck-1 (NCK (Non-Catalytic region of tyrosine Kinase) adaptor protein family)
- pdi-6 (Protein disulfide-isomerase A6 homolog)
